Disease: autosomal recessive cutis laxa type IA
Species: Mus musculus
Database: Alliance of Genome Resources disease annotations
Description: An autosomal recessive cutis laxa type I that has material basis in homozygous or compound heterozygous mutation in the FBLN5 gene on chromosome 14q32.
Identifier: DOID:0070135
Synonyms: ARCL1; ARCL1A; autosomal recessive cutis laxa type 1A
Parent terms: is a autosomal recessive cutis laxa type I
Evidence codes: IEA electronic annotation

Associated genes (1):
- Fbln5 (fibulin 5): implicated via orthology, IEA based on FBLN5 (Hsa)
